Dystonia 17
Homo sapiens, Enrichr library Rare Diseases AutoRIF Gene Lists

Set type: genes associated with a disease
Resource: https://amp.pharm.mssm.edu/geneshot/

Genes (196):
ABO, ACTB, ADCY5, ADM, AFP, AK1, AMT, ANO3, ARFGEF2, ARHGEF1, ARX, ATM, ATP13A2, ATP1A3, ATP7A, ATXN2, ATXN3, BAD, BCR, BDNF, BGN, BID, BOK, C19orf12, C2,
C3, CAD, CALB1, CAST, CBS, CCS, CD4, CD68, CDC6, CDK2, CDKN1A, CEL, CIC, CIT, CIZ1, CLC, COIL, COL6A3, COQ7, CRP, CYP27A1, DBH, DDC, DMD, DRD1,
DST, ECD, ECHS1, EFS, EPRS1, ERAS, EXOSC3, EXOSC8, F3, FLNA, FOS, FOXG1, FRRS1L, FUS, GAMT, GAN, GCDH, GCG, GCH1, GDNF, GLUD1, GNAL, GNAO1, GPI, GRIN1,
HAL, HDC, HLA-DQB1, HLA-DRB1, HP, HPD, HPRT1, HSPA8, IL17C, ITPR1, KCND3, KLF4, KMT2B, KRIT1, LARS1, LGI1, LPA, MAPT, MOK, MOS, MSC, MSN, MVD, MYC, NAPA,
NAPB, NAV1, NDUFAF5, NDUFAF6, NDUFS1, NDUFV1, NIN, NMU, NNT, NPC1, NPL, NSF, NUCLEOLIN, OMD, PALM, PANK2, PAPPA, PCNA, PDC, PDE10A, PDGFB, PDGFRB, PDHA1, PGD, PGK1,
PGP, PINK1, PLA2G6, PLEKHG2, PNKD, PNKP, POLE, PRCD, PRKN, PRKRA, PRNP, PRRT2, PTEN, PTER, PTS, QDPR, RAB3A, RARA, REN, RET, RHO, SCN8A, SETX, SGCE, SGCZ,
SLC19A3, SLC20A2, SLC25A46, SLC2A1, SLC30A10, SLC30A8, SLC6A3, SMN1, SMS, SNCA, SNCAIP, SOX2, SPR, STAR, STXBP1, SURF1, TACO1, TAF1, TBC1D24, TBP, TCF4, TES, TG, TGM6, THADA,
THAP1, TIMM8A, TLE5, TNF, TOR1A, TOR1AIP2, TOR1B, TP53, TRIO, TSC1, TUBB4A, TYR, UCHL1, VAC14, VILL, VIM, VIP, VIT, VRK1, XPA, XPR1
